Organism: Homo sapiens
Source: miEAA, GO Annotations indirect mature

microRNAs (66):
- hsa-miR-1-3p
- hsa-miR-1-5p
- hsa-miR-106b-5p
- hsa-miR-1228-3p
- hsa-miR-124-3p
- hsa-miR-126-3p
- hsa-miR-126-5p
- hsa-miR-137-3p
- hsa-miR-146a-5p
- hsa-miR-147a
- hsa-miR-17-5p
- hsa-miR-181b-5p
- hsa-miR-1827
- hsa-miR-198
- hsa-miR-20a-5p
- hsa-miR-20b-5p
- hsa-miR-210-3p
- hsa-miR-2113
- hsa-miR-221-3p
- hsa-miR-23a-3p
- hsa-miR-296-3p
- hsa-miR-31-5p
- hsa-miR-329-3p
- hsa-miR-3611
- hsa-miR-3612
- hsa-miR-362-3p
- hsa-miR-4330
- hsa-miR-4443
- hsa-miR-448
- hsa-miR-4524a-3p
- hsa-miR-454-3p
- hsa-miR-4670-3p
- hsa-miR-4707-5p
- hsa-miR-4722-5p
- hsa-miR-4768-3p
- hsa-miR-5010-3p
- hsa-miR-5091
- hsa-miR-5193
- hsa-miR-5196-3p
- hsa-miR-519d-3p
- hsa-miR-548aa
- hsa-miR-548ap-3p
- hsa-miR-548t-3p
- hsa-miR-5587-3p
- hsa-miR-574-5p
- hsa-miR-6072
- hsa-miR-650
- hsa-miR-6501-3p
- hsa-miR-660-3p
- hsa-miR-6749-3p
- hsa-miR-6763-3p
- hsa-miR-6765-3p
- hsa-miR-6768-3p
- hsa-miR-6774-3p
- hsa-miR-6786-3p
- hsa-miR-6808-5p
- hsa-miR-6818-5p
- hsa-miR-6867-5p
- hsa-miR-6880-5p
- hsa-miR-6891-3p
- hsa-miR-6893-5p
- hsa-miR-7152-3p
- hsa-miR-7847-3p
- hsa-miR-8485
- hsa-miR-93-5p
- hsa-miR-940

microRNA set: regulation of actin polymerization or depolymerization (GO:0008064)
